DRGX (dorsal root ganglia homeobox)
Homo sapiens, ChEA3 tissue library, pancreas

Content: genes co-expressed with the factor in samples of this tissue

Co-expressed genes (300):
MMP13, USP17L1, SPRR2D, KRT75, IL1B, NRG1, RP11-807H22.6, CTB-60B18.15, KRTAP7-1, KRT6A, CYP2A13, USH1G, SPRR2E, SRD5A3P1, RABEPKP1, PI16, OTOP2, CLDN17, SPRR1B, RP11-432M8.8, BDH2P1, OR5J1P, KRT9, CCDC185, SPRR2C,
GPR156, SLC44A3-AS1, SPRR2A, LRRK1, HHLA1, OR10A6, USP17L10, TGM1, IL1A, CTB-60B18.17, ALG1L5P, RP11-1217F2.19, TAP1, DHRS9, ABHD12B, OR4C6, RP11-183K14.1, ADRB2, RP11-336F14.1, C13orf42, TEX36, SLAMF9, TAP2, TCF19, DDX60L,
LCE3E, ZNF402P, KRT6C, IFI27, HOXD12, SCGB3A2, CDRT15L2, ZNF280A, IFITM1, CDC6, LRRC71, RPL39L, CTD-2537I9.19, TTYH2, DONSON, DCAF4, TTL, CSTA, MRGPRX4, SELL, WARS1, TAS2R2, MGAT5B, GART, BMPER,
KRT76, IFIT1, NIPAL4, RP11-174O3.3, ANXA8, KCNJ12, MFAP5, OR7E4P, URB1, MCM10, RAET1L, MASTL, CGREF1, ZNF530, SOX7, FIRRM, SAMD9, RP11-281P11.1, MT-CO2, ZNF488, SPRR2F, OR10H4, ZBTB32, UTP6, MAPK12,
DHRS11, LGALS1, ESCO2, RP11-598D12.4, BORA, PSMB8, HOXA11, BST2, RAB38, RP11-313E19.1, TCFL5, AP002414.1, LRRC37A6P, SULT1A4, AC013268.3, EN2, HLA-W, SPATS2, MTHFD1, KPLCE, STS, ERI1, FOXM1, GINS3, ZNF861P,
LGALS9C, PPT2, LGALS9B, CLIC1, RP11-22B23.2, PPARGC1B, AC004911.2, USP18, IFIT3, ARPC2, IFI44, KRT78, MYBL2, RP11-313M3.1, NOP56, KRT24, RP11-339F13.2, CTD-3214H19.16, PRNP, CTD-2311M21.2, BDNF, OR4V1P, SMARCD2, RP11-240B13.2, MAGEB6,
FAM111B, EXO1, ACER3, ZBED2, LY6K, PLAAT2, KRT8P18, FEN1, RIGI, ZW10, CLCA4, SMURF2, AHSA1, ARTN, OR7E39P, EIF2AK2, OTX1, SPRR2G, FAM25C, TMEM171, KIF18A, ALOX15P2, HYAL3, CDCA2, DLG1,
RP11-169L17.5, RP11-667M19.9, THAP12P8, DKC1, AFAP1L1, RP11-551L14.7, GNB3, IL1RN, SLCO1B3, MYO19, PORCN, WDHD1, CALB1, CALHM1, TCF20, RFWD3, SLC1A7, RP1-97D16.1, HERC6, KCNIP3, OR7E110P, RP11-402P6.12, STMN3, NLRP10, C8orf74,
RPL36AP15, TOPBP1, OR5M11, RP11-551L14.8, CHEK2, SUSD5, GEN1, OGFOD1, TCHH, RAET1K, SPC24, HTR7, PRRC2A, DSCC1, SPEM2, KPNA4, NEU3, SPRR2B, FABP5P11, EEF1GP1, POLQ, PAIP1P1, CSNK2B, CPSF2, ANAPC1,
AC114812.5, ZNF695, NAP1L4P1, DEK, IFIT2, SIX4, DHX16, COL6A4P1, ADAM11, RP11-583F24.6, NEMP2, MCFD2, TBC1D28, ALX4, ACACA, OAS2, IGKV1OR2-2, SH3TC2, E2F7, ANTXRL, IL36G, MCM3, OR8R1P, RP11-109N23.6, DDX39B,
GPR87, ALDH1L1, TRIM26, DNMT3B, DIS3, PDHA2, GMPS, SUPT16H, DLX1, RP11-754I20.1, NOP56P3, IVL, POLR1B, TOMM40, FAM169BP, ENTR1P1, TNFSF9, DUSP10, CALR, COTL1, BRD7P6, FKBPL, AGPAT1, TEX19, PNPT1,
QRFP, TRIM49, MCM8, CLCA2, SHCBP1, TRIM80P, IL9RP3, TEAD4, AATF, DIAPH3, PPM1G, ATP2A1, RP4-808O4.2, SMCP, TUBB8, CKAP2L, NT5E, CMSS1, DDN, NSMAF, CHML, MME, ADI1, CDC27P1, POLR1A
